# AB073614 (ceruloplasmin)

Organism: Homo sapiens
Source: LncTarD

Positively regulated targets (4):
- AKT1 (AKT serine/threonine kinase 1): Ovarian cancer, cell proliferation(+);prognosis(-); PMID 26299803
- MAPK1 (mitogen-activated protein kinase 1): Ovarian cancer, cell proliferation(+);cell invasion(+);cell cycle(+);apoptosis process(-); PMID 26299803
- MAPK3 (mitogen-activated protein kinase 3): Ovarian cancer, cell proliferation(+);cell invasion(+);cell cycle(+);apoptosis process(-); PMID 26299803
- PTEN (phosphatase and tensin homolog): Epithelial ovarian cancer, PTEN/PI3K/AKT signaling pathway(+);cell proliferation(+);colony formation(+); PMID 30909184

Negatively regulated targets (3):
- JAK2 (Janus kinase 2): Colorectal cancer, epithelial to mesenchymal transition(+);JAK/STAT signaling pathway(+); PMID 29439310
- SOX7 (SRY-box transcription factor 7): Malignant glioma, WNT/beta-catenin signaling pathway(+);cancer progression(+); PMID 29029454
- STAT3 (signal transducer and activator of transcription 3): Colorectal cancer, epithelial to mesenchymal transition(+);JAK/STAT signaling pathway(+); PMID 29439310
